# IgG receptor activity

Organism: Canis lupus familiaris
Source: Gene Ontology annotations
Aspect: molecular function
Evidence codes: IBA biological aspect of ancestor; IEA electronic annotation

Combining with an immunoglobulin of an IgG isotype via the Fc region, and transmitting the signal from one side of the membrane to the other to initiate a change in cell activity.

Genes annotated directly (3):
- FCGR1A (Fc fragment of IgG receptor Ia): enables, IBA; IEA
- FCGR2B (Fc fragment of IgG receptor IIb): enables, IBA; IEA
- LOC478984 (low affinity immunoglobulin gamma Fc region receptor III): enables, IEA; IBA

Identifier: GO:0019770
Parent terms: is a immunoglobulin receptor activity
